Organism: Homo sapiens
Source: Harmonizome dataset COMPARTMENTS Curated Protein Localization Evidence Scores
Set type: cellular component
Association: protein-cellular component associations by integrating evidence from manual literature curation
Measurement: association by literature curation

Genes (498):
YME1L1 MCU COX18 COX10 COX15 TMEM70 ATF2 SLC25A20 NDUFA6 NDUFV2 RNF5 ATP5MC3 ATP5MC2 CYP27B1 LGALS3 NDUFAB1 STOML2 COQ7 SMDT1 NDUFA7 COXFA4 NDUFA5 NNT HSD3B1 HSD3B2
AIFM2 UCP1 HADHB MT-ATP8 MARCHF5 JMJD7-PLA2G4B VRK2 NDUFA2 NDUFA3 NDUFA1 NDUFA8 NDUFA9 COA1 COA3 VAMP1 MFF UQCR11 UQCRH UQCRB SDHA SDHC SDHB SDHD TOMM5 CPT2
UQCRQ MAVS REEP1 MAPK8IP1 NDUFAF5 NDUFAF4 NDUFAF6 NDUFAF1 NDUFAF3 TIMM50 GATM LETM1 SLC25A22 NDUFB8 NDUFB7 NDUFB6 NDUFB5 NDUFB4 NDUFB3 NDUFB2 NDUFB1 NDUFB9 ATAD3A SLC25A21 SLC25A26
SLC25A27 MICU1 SORD GK TOMM20 TXNDC12 PHB1 SLC25A3 FPGS ATP5PB TIMM21 COX8C COX8A ABCB10 RNF185 DDX3X NDUFV3 MYOC TIMM10 TMEM11 AIFM1 VAT1 MUL1 TOMM34 CYP11A1
NDUFC1 NDUFC2 NDUFV1 MCUR1 CYC1 STX17 NDUFB11 NDUFB10 ATP5MC1 RNF144B FKBP8 PI4KB ETFDH ASPNAT MTFP1 SLC25A2 SLC25A1 SLC25A6 SLC25A5 SLC25A4 VDAC3 ACSL4 MCUB SLC8B1 UQCRFS1
UQCRC2 UQCRC1 CISD2 SRC TIMM17B TIMM17A BAX BAD COX4I1 COX4I2 ZFYVE1 BNIP3 IMMT CYB5R3 CYP11B2 CYP11B1 TRAP1 DNM1L PMPCA ATP5MG UCP2 DMPK SLC25A19 SLC25A15 SLC25A11
SLC25A10 COX6B2 BID NDUFA10 COX7A2 COX7A1 NDUFS1 NDUFS2 NDUFS3 NDUFS4 NDUFS5 NDUFS6 NDUFS7 NDUFS8 RAB11FIP5 HK1 ATP5F1E ATP5F1B ATP5PO ATP5PD ATP5ME ATP5PF ABCB6 HK2 JMJD7
ATP5F1D ABCB7 MAOA OPA1 TYMS NDUFA13 NDUFA12 CHCHD6 NDUFA11 PLD6 MAOB PLA2G4B ACADVL GDAP1 CYP27A1 COX6A2 OXA1L BCL2L1 DHFR2 PINK1 RHOT2 RHOT1 FIS1 RPS6KB1 RSAD2
COX6A1 ABCG2 ALAS2 TTC19 RMDN3 CHKB ALDH18A1 MIEF1 COX6C ATP5F1A COQ4 MIEF2 BCL2 CANX FUNDC1 USP30 FECH COX5B OMA1 SHMT2 STARD13 MTG2 MTG1 COX5A SPART
ATP5MF ACAD11 SPATA18 BOK SLC25A31 MSTO1 CKMT1B TIMM44 ERAL1 C19orf12 ATP5F1C MPV17 MCL1 UBIAD1 CKMT1A SLC25A32 CKMT2 LRRK2 ACSL1 ATP5MJ BCS1L KMO VDAC2 CRLS1 CASP8
CPT1A NME4 PHB2 HCCS MOAP1 AIFM3 UCP3 VDAC1 ATCAY HADHA RAF1 ACACB STING1 CYB5A CDS2 L2HGDH TSPO CHCHD3 COX7B BCL2L11 COX7C SLC25A16 MTX2 SLC25A13 SLC25A12
UQCC2 PPOX COASY BMF SQOR IMMP2L BBC3 TIMM23 TIMM22 TAFAZZIN CYP24A1 PPP2R2B COX7A2L TAMM41 PMAIP1 CYCS COX6B1 GPAM TOMM40 GPAT2 PRODH MGARP BNIP3L CLPX AGPAT5
OGDH PLA2G4A TIMM9 TOMM7 GPD2 TOMM22 NLRX1 GPER1 IFI27 SAMM50 SURF1 PARL MFN2 UQCR10 PGS1 DHODH ATP5MK SLC9B2 COQ2 TIMM10B TOMM70 SLC25A43 ST20 HIGD1A ATAD3B
BCL2L10 SLC25A51 LETMD1 DMAC2L AKAP1 CISD1 MPC2 MTHFD2L CHDH IMMP1L FGR MPC1 MTOR CRAT SLC25A34 SLC25A38 SLC25A39 PSEN1 SLC25A33 MRS2 PSEN2 MTX3 CYB5B TIMM13 SLC25A30
SLC25A36 SLC25A37 MYO19 SLC25A23 MTX1 SLC25A14 SNN HSPD1 HIGD2A GK3 SLC25A29 PGR SLC25A28 SLC25A18 SLC25A35 SLC25A25 SLC25A24 MGST1 BAK1 MFN1 DNAJC19 CPT1C MTARC1 SLC25A40 SLC25A41
SLC25A42 ROMO1 SLC25A44 SLC25A45 SLC25A46 SLC25A47 SLC25A48 TMEM126A MTARC2 MTCH1 SPNS1 GIMAP5 BCL2A1 SFXN4 GK2 BCL2L2 LETM2 GUF1 PTPMT1 THEM4 DNAJC15 MICOS10 COX11 MTCH2 NOA1
TOMM40L ACSL3 TIMM8A MLXIP TIMM8B EXOG DUSP21 SLC44A1 APOOL COQ10B SH3GLB1 COQ10A ABCB8 SLC25A53 BRI3BP GHITM ACSL5 SPATA19 PGAM5 SLC25A52 ACSL6 TST STAR CPS1 PDK4
GPX4 CPOX SUCLG1 ABCA12 TIMM23B PC HADH AFG3L2 AK2 ABCA8 MCCC1 TOMM6 NIPSNAP1 ARMCX3 ABCD3 GOT2 CNP ANXA1 GSTK1 HMGCS2 CABS1 FDXR SYNJ2BP MDH2 BDH1
TOMM20L SOX10 COX7B2 SCO2 SOD2 HMGCL PAM16 FNDC1 COX16 DNAJC11 NPHS1 WASF1 SFXN5 SFXN2 SFXN1 OTC APEX2 SNPH SARM1 SLC3A1 GCDH IDH2 PPIF SCO1 LYN
DHRS1 ACADL ACADS GRPEL2 ALDH3A2 ECI1 ATP5F1EP2 POLG EPHA4 ACAA2 HAAO EFHD1 OCIAD2 MPST MRPL17 ACAT1 LDHD FAHD1 GJA1 ASS1 HERC2 PMPCB HSD17B10

Gene list: mitochondrial membrane
Either of the lipid bilayers that surround the mitochondrion and form the mitochondrial envelope. (Gene Ontology, GO_0031966)
